Organism: Mus musculus
Source: miEAA, GO Annotations indirect mature

microRNAs (7):
- mmu-miR-122-5p
- mmu-miR-149-5p
- mmu-miR-3108-5p
- mmu-miR-329-3p
- mmu-miR-362-3p
- mmu-miR-377-3p
- mmu-miR-876-5p

microRNA set: circadian regulation of translation (GO:0097167)
